Organism: Danio rerio
Source: Alliance of Genome Resources disease annotations
Evidence codes: IEA electronic annotation

Associated genes (2):
- pnpla6 (patatin-like phospholipase domain containing 6): implicated via orthology, IEA based on PNPLA6 (Hsa), sws (Dme)
- pnpla7b (patatin-like phospholipase domain containing 7b): implicated via orthology, IEA based on sws (Dme)

Disease: Oliver-McFarlane syndrome
A syndrome characterized by trichomegaly, severe chorioretinal atrophy and multiple pituitary hormone deficiencies that has material basis in homozygous or compound heterozygous mutation in PNPLA6 on 19p13.2.
Identifier: DOID:0111271
Synonyms: congenital trichomegaly, pigmentary retinal degeneration, and short stature; long eyelashes-intellectual disability syndrome; long eyelashes, mental retardation; long eyelashes with mental retardation; OMCS; trichomegaly, pigmentary retina degeneration, dwarfism
Parent terms: is a autosomal recessive disease; is a ptosis; is a retinitis pigmentosa; is a intellectual disability; is a syndrome; is a hypertrichosis; is a Dwarfism; is a Developmental Disabilities
